Organism: Homo sapiens
Source: Enrichr library PFOCR Pathways 2023
Set type: genes read from a pathway figure of a published paper
Resource: https://pfocr.wikipathways.org/

Genes (19):
- TRAF6 (TNF receptor associated factor 6)
- BCR (BCR activator of RhoGEF and GTPase)
- ELK1 (ETS transcription factor ELK1)
- MALT1 (MALT1 paracaspase)
- NFKB1 (nuclear factor kappa B subunit 1)
- BLNK (B cell linker)
- BTK (Bruton tyrosine kinase)
- RELA (RELA proto-oncogene, NF-kB subunit)
- BCL10 (BCL10 immune signaling adaptor)
- CD22 (CD22 molecule)
- PLP2 (proteolipid protein 2)
- JUN (Jun proto-oncogene, AP-1 transcription factor subunit)
- TRAF2 (TNF receptor associated factor 2)
- SYK (spleen associated tyrosine kinase)
- PLCG2 (phospholipase C gamma 2)
- CD72 (CD72 molecule)
- ID2 (inhibitor of DNA binding 2)
- PDK1 (pyruvate dehydrogenase kinase 1)
- SRC (SRC proto-oncogene, non-receptor tyrosine kinase)

Set: PMC7875453 F2
Study: PMC7875453
